Organism: Homo sapiens
Source: Enrichr library Rare Diseases AutoRIF ARCHS4 Predictions
Set type: genes associated with a disease
Resource: https://amp.pharm.mssm.edu/geneshot/

Genes (200):
SASH3, IL10RA, FCGRT, PARP14, HLA-B, IL17RA, TLR8, RAPGEF1, CTSZ, CSF2RB, LCP2, JAK3, RIN3, ADORA2A, NADK, LAP3, TBXAS1, SQOR, SAMHD1, PIK3R5, FCER1G, TNFRSF1B, RNF19B, VAV1, EFHD2,
SHFL, IL4R, STX11, PARVG, NFKB2, NCF2, WIPF1, WAS, ARRB2, ADGRE2, PLEKHO1, FCGR2B, LAPTM5, ELF4, NPL, PLEKHO2, BCL3, RASAL3, CCR1, NCF1, ARHGAP25, TAP1, TRIM25, THEMIS2, LILRB4,
PARP12, MGAT1, IRF5, OSCAR, HLA-DRB1, PTPN6, TYMP, LYN, IRF9, ADCY7, CSK, ITGAX, DHX58, MAN2B1, LILRB3, SPI1, PTAFR, OAS1, SBNO2, MOB3A, CYTH1, RAC2, DOCK8, SLC15A3, KCNQ1,
LGALS9, DOK3, MYO1F, CTSH, SIPA1, NCF1B, IKZF1, NOD2, LILRB1, STAT6, AKNA, SIGLEC9, OAS2, CD53, AQP9, SLC43A2, LRRC25, PLCB2, TFEB, SMAP2, NFKB1, PIK3CD, CD37, TYK2, EMILIN2,
UNC93B1, SH3BP1, EVI2B, PRKCD, CCDC88B, ZC3H12A, DENND1C, EHD1, MX2, TMC6, CCR5, ADA2, RHOG, ARHGAP30, CORO1A, PPM1M, NFKBIE, RASSF5, PARP10, SYK, MYO9B, C5AR1, ADGRE5, APOBR, MPEG1,
TEP1, RPS6KA1, CYBA, APOL3, NLRC5, PSD4, NCKAP1L, PTK2B, SUN2, PIK3AP1, ALOX5, ADAM8, TCIRG1, FERMT3, OGFR, VASP, KLF13, APOL6, ARAP1, AP5B1, HLA-E, TMEM127, SECTM1, ACSL1, STXBP2,
IRF1, IRF7, MYD88, CD48, GBP2, ARHGAP27, CYTH4, HLA-A, PILRA, MYO1G, NCF1C, LCP1, CD68, FGR, HLA-DPB1, TLR2, ARHGEF1, IL6R, TNFAIP2, GPSM3, GMIP, VSIR, HLA-DMB, LSP1, ARHGAP45,
SELPLG, TNFRSF14, LITAF, ARHGAP4, HCK, GRN, AOAH, CD4, CTSS, FMNL1, FGD2, NCF4, TNIP1, PPP1R18, GRK2, DOCK2, APBB1IP, SIGLEC1, HCLS1, TRAF1, RELB, NINJ1, RUNX3, IFI30, LILRB2

Gene set: Immunoglobulin A deficiency 2
